Organism: Danio rerio
Source: ZFIN single-gene phenotypes, by affected structure or process
Aspect: biological process

Genes whose perturbation gives this phenotype (1):
- eomesa (eomesodermin homolog a): (delayed) eomesa<fh105/+> (AB) ZDB-PUB-111207-4; (delayed) eomesa<fh105/fh105> (AB) ZDB-PUB-111207-4

Phenotype: invagination involved in gastrulation with mouth forming second
The infolding of the epithelial sheet into the embryo involved in deuterostomic gastrulation.
Identifier: GO:0055109
Parent terms: is a embryonic morphogenesis; is a morphogenesis of an epithelial fold; part of gastrulation with mouth forming second
